Organism: Homo sapiens
Source: ChEA3 tissue library, urinary
Content: genes co-expressed with the factor in samples of this tissue

Co-expressed genes (300):
ZNF227, KLHL15, NOL4, ZNF711, ZNF155, FBXL21P, IRS4, RP6-24A23.6, ZNF45, UBA2, AC005307.3, NUP155, NCR3LG1, LONRF2, ZNF221, SCML1, COCH, TRIM9, BLM, BRIP1, RFC3, PAX3, SASS6, ZDBF2, PM20D2,
TASOR2, GREB1L, RNGTT, TBX18, SLFN11, ADGRV1, POLA1, FANCI, FAXC, SMC1A, YTHDC2, SRSF1, SLC35F1, FAM184A, ZNF607, PDCD11, ADAMTS20, NOL11, TRMT11, MDN1, FANCB, MED12L, ANAPC1, BRCA2, FANCM,
SLF1, SRSF2, SYT9, SYCP2L, TMEM170B, RLIM, TCERG1, ZNF30, EDRF1, KPNB1, FANCD2, SACS, EME1, PHKA1, RIF1, NUP133, CCDC28A-AS1, ZFP30, CCNT1, ZNF226, TTK, TICRR, RP11-564D11.3, SCML2, LINC02693,
ABCB10, VWDE, GPR63, CHD8, ELOVL4, PARPBP, EPHA7, BEND4, NUP58, RAD18, GOLGA8CP, PPM1E, ZNF569, NUP62CL, ZNF146, LIN28B, CCDC138, KIF20B, DEPDC1, XPO5, AARS2, FIGNL1, PRKDC, ESPL1, ZNF887P,
EFL1P1, NPTX1, GTF3C1, SLC30A10, TMPO, EXO1, ATAD2, CDC27, KNTC1, KIF23, ZNF529, USP32P2, ZNF420, RP11-746P2.3, NCAPD3, NDC1, TOP3A, RANBP2, RHOXF1P1, TXLNG, PRC1, KRR1, CHD1, GOLGA8T, MCM3,
MCOLN3, RTTN, USP9X, CENPF, FRMPD4, RABEP1, TXNDC16, RAD1, POLE, GTF3C3, CCSAP, RBBP7, DHX9, ADAM11, PHB2, ZUP1, MAP3K7, ZBTB33, RP11-22B23.1, DDX12P, NOC3L, TEX14, CHML, TEX15, EFTUD2,
ZBTB24, DNA2, SFXN1, MYBBP1A, DGKE, KIF11, IGF2BP1, POLR1B, XPO4, DDX3X, EXOSC10, ASCC3, SLAIN1, RBM15, KNL1, CDK1, FIRRM, LRCH2, CDC7, MSH6, DARS2, SLIT2, TOP2A, RFC5, RAC3,
ELAC2, PRDM13, DDX20, TSR1, SLC25A19, PHIP, HEATR6, TARS3, RP11-313C15.2, TOPBP1, LBR, MCM10, NEMP1, DUS1L, CHRFAM7A, LARS1, MKI67, SLC6A15, SUV39H2, EYA4, RP11-573D15.1, SPEN, PMAIP1, ERI2, KCNB2,
MRPS30, SPRTN, LSM11, MCMBP, DCLRE1A, SRPK1, DHFR, DPYSL5, LIG3, ERCC3, LIN9, TFAM, GPR151, ZFR, AC243790.1, PMCH, CTPS1, UBE3D, PCGF6, SUPT16H, POU4F1, BRD2, TAF4B, TTF2, MTOR,
SMG8, STIL, DCP2, C5orf34, SP9, WDR3, TDG, SRSF10, SKP2, PNMA2, TAF2, NAA25, TIPIN, NCAPG, CCT7, KIF4A, PDCD2, ZSCAN12, SDHAP3, MTMR7, CDCA7, PIGW, BCLAF1, ZNF461, WRAP73,
SGTB, POLR3E, SRSF7, MMS22L, NOP2, LRRC45, USP37, MPI, DZIP1, HSF2, RP5-862P8.2, CEP295, OVOL3, ZNF222, NUP205, HEATR1, CKAP2, EIF1AX, INTS2, WDR33, C1QBP, ZNF678, CENPE, NKRF, BUB3,
PARP1, CCDC15, KDM5C, TARS1, NUP85, DOP1A, PRPF39, GLA, BMI1, ELP1, ZNF507, TCOF1, BCOR, SIX1, CDC45, RAD51AP1, USP45, APC, RAVER2, PRPF8, ZNF224, TRMT2A, DPY19L3, PFAS, MCOLN2

Transcription factor: RFX6 (regulatory factor X6)
